Organism: Sus scrofa
Source: miEAA, GO Annotations indirect mature

microRNAs (2):
ssc-let-7e, ssc-miR-125b

microRNA set: endoplasmic reticulum membrane (GO:0005789)
